inner ear receptor cell differentiation (GO:0060113)
Mus musculus, miEAA, GO Annotations indirect mature

microRNAs (48):
mmu-miR-466e-3p, mmu-miR-7b-5p, mmu-miR-467f, mmu-miR-467d-3p, mmu-miR-410-3p, mmu-let-7b-5p, mmu-miR-374b-5p, mmu-miR-7013-3p, mmu-miR-3473a, mmu-miR-1961, mmu-miR-344e-3p, mmu-miR-3057-5p, mmu-miR-297b-3p, mmu-miR-301b-3p, mmu-miR-467e-3p, mmu-miR-1897-5p, mmu-miR-98-5p, mmu-miR-466n-3p, mmu-miR-466d-3p, mmu-miR-19b-3p, mmu-miR-568, mmu-miR-882, mmu-let-7e-5p, mmu-miR-3572-3p, mmu-let-7f-5p,
mmu-miR-466f-3p, mmu-miR-687, mmu-miR-297c-3p, mmu-miR-190a-5p, mmu-miR-467c-3p, mmu-miR-3473c, mmu-miR-7217-5p, mmu-miR-467b-3p, mmu-miR-185-5p, mmu-let-7i-5p, mmu-miR-669c-3p, mmu-miR-369-3p, mmu-let-7a-5p, mmu-let-7c-5p, mmu-let-7d-5p, mmu-miR-3065-5p, mmu-miR-466q, mmu-miR-344d-3p, mmu-miR-467g, mmu-let-7g-5p, mmu-miR-669b-5p, mmu-miR-466a-3p, mmu-miR-181a-5p
